# junctional membrane complex

Organism: Sus scrofa
Source: Gene Ontology annotations
Aspect: cellular component
Evidence codes: IBA biological aspect of ancestor; IEA electronic annotation

Complex formed in muscle cells between the membrane of the sarcoplasmic reticulum and invaginations of the plasma membrane (T-tubules).

Genes annotated directly (3):
- JPH1 (junctophilin 1): part of, IEA; IBA
- JPH3 (junctophilin 3): part of, IEA; IBA
- JPH4 (junctophilin 4): part of, IEA; IBA

Genes annotated directly: part of, IEA (4):
- A0A287B5X4
- JPH2 (junctophilin 2)
- RYR1 (ryanodine receptor 1)
- CASQ2 (calsequestrin 2)

Identifier: GO:0030314
Parent terms: is a protein-containing complex; part of sarcoplasm
